Organism: Danio rerio
Source: Gene Ontology annotations
Aspect: biological process
Evidence codes: IBA biological aspect of ancestor; ISS sequence or structural similarity

Genes annotated directly (2):
- trim33l (tripartite motif containing 33, like): involved in, IBA
- rnf185 (ring finger protein 185): involved in, ISS

GO term: positive regulation of type I interferon-mediated signaling pathway
Any process that increases the rate, frequency or extent of a type I interferon-mediated signaling pathway.
Identifier: GO:0060340
Synonyms: positive regulation of type I interferon-mediated signalling pathway
Parent terms: is a positive regulation of cytokine-mediated signaling pathway; is a positive regulation of innate immune response; is a regulation of type I interferon-mediated signaling pathway
Regulates: positively regulates type I interferon-mediated signaling pathway
